# labyrinthine layer blood vessel development (GO:0060716)

Organism: Mus musculus
Source: miEAA, GO Annotations indirect mature

microRNAs (52):
- mmu-miR-669f-3p
- mmu-miR-188-3p
- mmu-miR-467f
- mmu-miR-146a-5p
- mmu-miR-340-5p
- mmu-miR-669m-3p
- mmu-miR-709
- mmu-miR-374b-5p
- mmu-miR-7b-5p
- mmu-miR-199a-3p
- mmu-miR-150-5p
- mmu-miR-466n-3p
- mmu-miR-467g
- mmu-miR-466e-3p
- mmu-miR-182-5p
- mmu-miR-124-3p
- mmu-miR-155-5p
- mmu-miR-292a-5p
- mmu-miR-344d-3p
- mmu-let-7b-5p
- mmu-miR-216b-5p
- mmu-miR-343
- mmu-miR-673-5p
- mmu-miR-101a-3p
- mmu-miR-599
- mmu-miR-149-5p
- mmu-miR-214-3p
- mmu-miR-1188-5p
- mmu-miR-1a-3p
- mmu-miR-344e-3p
- mmu-miR-369-3p
- mmu-miR-466a-3p
- mmu-miR-3473c
- mmu-miR-29b-1-5p
- mmu-miR-761
- mmu-miR-451a
- mmu-miR-378a-3p
- mmu-miR-297b-3p
- mmu-miR-290a-5p
- mmu-miR-1903
- mmu-miR-136-5p
- mmu-miR-15a-5p
- mmu-miR-342-5p
- mmu-miR-324-5p
- mmu-miR-410-3p
- mmu-miR-320-3p
- mmu-miR-23b-3p
- mmu-miR-133a-5p
- mmu-miR-216a-5p
- mmu-miR-1970
- mmu-miR-9-5p
- mmu-miR-466d-3p
